# Synapse

Organism: Rattus norvegicus
Source: miEAA, RNALocate mature

microRNAs (4):
- rno-miR-218a-5p
- rno-miR-124-3p
- rno-miR-9a-5p
- rno-miR-134-5p
